Organism: Drosophila melanogaster
Source: Alliance of Genome Resources disease annotations
Evidence codes: IEA electronic annotation

Associated genes (16):
- Alp12 (Alkaline phosphatase 12): implicated via orthology, IEA based on PHO8 (Sce)
- Alp11 (Alkaline phosphatase 11): implicated via orthology, IEA based on PHO8 (Sce)
- phu (phurba tashi): implicated via orthology, IEA based on PHO8 (Sce)
- Alp7 (Alkaline phosphatase 7): implicated via orthology, IEA based on PHO8 (Sce)
- Alp6 (Alkaline phosphatase 6): implicated via orthology, IEA based on PHO8 (Sce)
- Alp8 (Alkaline phosphatase 8): implicated via orthology, IEA based on PHO8 (Sce)
- Alp5 (Alkaline phosphatase 5): implicated via orthology, IEA based on PHO8 (Sce)
- Timp (Tissue inhibitor of metalloproteases): marker via orthology, IEA based on TIMP3 (Hsa)
- Pvf1 (PDGF- and VEGF-related factor 1): marker via orthology, IEA based on PDGFB (Hsa)
- Alp9 (Alkaline phosphatase 9): implicated via orthology, IEA based on PHO8 (Sce)
- Alp2 (Alkaline phosphatase 2): implicated via orthology, IEA based on PHO8 (Sce)
- Alp1 (Alkaline phosphatase 1): implicated via orthology, IEA based on PHO8 (Sce)
- Pvr (PDGF- and VEGF-receptor related): marker via orthology, IEA based on PDGFRB (Hsa)
- InR (Insulin-like receptor): implicated via orthology, IEA based on INSR (Hsa)
- Alp10 (Alkaline phosphatase 10): implicated via orthology, IEA based on PHO8 (Sce)
- Alp4 (Alkaline phosphatase 4): implicated via orthology, IEA based on PHO8 (Sce)

Further genes annotated to more specific terms (1):
dally

Disease: choriocarcinoma
A placenta cancer that has material basis in trophoblastic cells.
Identifier: DOID:3594
Synonyms: Choriocarcinomas; chorioepithelioma
Parent terms: is a placenta cancer; is a adenocarcinoma; is a trophoblastic neoplasm
Child terms with annotated genes: placental site trophoblastic tumor (1)
